# TG(22:1(13Z)/18:3(9Z,12Z,15Z)/18:4(6Z,9Z,12Z,15Z))

Organism: Homo sapiens
Source: Harmonizome dataset HMDB Metabolites of Enzymes
Set type: metabolite
Association: protein-metabolite associations by manual literature curation
Measurement: association by literature curation

Genes (34):
APOA1, APOA4, APOA5, APOB, APOC3, APOE, CD36, CEL, CES1, CETP, CPT1A, CPT1B, CPT2, DGAT1, DGAT2, LIPA, LIPC, LIPE, LIPF, LIPG, LPL, MGLL, MOGAT1, MOGAT2, MOGAT3,
MTTP, P4HB, PLB1, PNLIP, PNLIPRP1, PNLIPRP2, PNPLA3, PNPLA4, SLC27A1

Link: http://www.hmdb.ca/metabolites/HMDB51810
